phosphate-containing compound metabolic process
Homo sapiens, Harmonizome dataset GO Biological Process Annotations 2025

The chemical reactions and pathways involving the phosphate group, the anion or salt of any phosphoric acid. (Gene Ontology, GO_0006796)

Link: http://amigo.geneontology.org/amigo/term/GO:0006796
Set type: biological process
Association: gene-biological process associations from curated gene annotations
Measurement: association by literature curation

Genes (151):
ACP3, ACP6, ACYP1, ACYP2, AGPAT1, AGPAT2, AKT1, ALDOB, ALDOC, ALK, ALOX15B, ALPP, ANGPTL3, CDK5, CLN8, COQ8A, CYP2W1, DUSP10, DUSP12, DUSP13A, DUSP13B, DUSP15, DUSP16, DUSP18, DUSP28,
DUSP3, DUSP4, DUSP5, DUSP8, ENPP1, ENPP3, EPHA7, EPHB2, EPHX2, FBP1, G6PC1, G6PC2, G6PC3, GALE, GALK1, GALM, GALT, GDE1, GFPT1, GFPT2, GNPDA1, GPX4, HKDC1, HOOK2, HOOK3,
IMPA1, IMPA2, INPP1, INPP4A, INPP4B, INPP5A, INPP5B, INPP5D, INPP5J, INPP5K, IP6K1, IP6K2, IP6K3, IPMK, IPPK, LCAT, LGALS13, LHPP, LIMD1, LOC112694756, LPCAT4, LPL, LRRK2, MAP4K2, MAPK3,
MINPP1, MOCOS, MOCS3, NADK, NFS1, NHLRC1, NT5C, NUDT14, NUDT5, OCRL, PANK2, PANK3, PCNX4, PDXP, PFKFB1, PFKFB2, PFKFB3, PFKFB4, PFKL, PFKM, PFKP, PGK2, PGM1, PIP4P1, PKN1,
PLA2G15, PLA2G2A, PLA2G2D, PLA2G2E, PLA2G3, PLA2G4C, PLA2G5, PLAA, PLAAT3, PLAAT4, PLB1, PLCB2, PLCD1, PLPP1, PLPP2, PLPP3, PLPP4, PLPP5, PLPPR1, PLPPR2, PLPPR3, PLPPR4, PLPPR5, PPA1, PPA2,
PPIP5K1, PPIP5K2, PPM1A, PPP1CA, PPP3CA, PPP3CB, PRKCG, PTPMT1, PTPRB, PTPRC, PTPRD, SHPK, SLC17A2, SLC17A4, SLC20A1, STAT3, SYNJ1, TAC4, TAOK1, TGFB1, THNSL2, THTPA, TIPE3, TNK2, TOLLIP,
UBL4A
